# immunodeficiency 50

Organism: Rattus norvegicus
Source: Alliance of Genome Resources disease annotations
Evidence codes: IEA electronic annotation

A combined immunodeficiency characterized by profound lymphopenia, hypogammaglobulinemia, poor immune response to vaccine antigens, fluctuating neutropenia and onset in early childhood of recurrent bacterial or varicella zoster virus infections that has material basis in hemizygous mutation in MSN on chromosome Xq12.

Associated genes (1):
- Msn (moesin): implicated via orthology, IEA based on MSN (Hsa)

Identifier: DOID:0112001
Synonyms: CID due to moesin deficiency; combined immunodeficiency due to Moesin deficiency; IMD50; immunodeficiency 50, X-linked recessive; MSN-related combined immunodeficiency; MSN-related condition
Parent terms: is a X-linked recessive disease; is a combined immunodeficiency
